Gene list: GOBP_GANGLIOSIDE_METABOLIC_PROCESS
Species: Homo sapiens
Database: MSigDB 2026.2.Hs, GO biological process
Description: ganglioside metabolic process
Exact source: GO:0001573

Members (28):
- ABCA2 (ATP binding cassette subfamily A member 2)
- ARSA (arylsulfatase A)
- B3GALT4 (beta-1,3-galactosyltransferase 4)
- B4GALNT1 (beta-1,4-N-acetyl-galactosaminyltransferase 1)
- B4GALT5 (beta-1,4-galactosyltransferase 5)
- B4GALT6 (beta-1,4-galactosyltransferase 6)
- CLN6 (CLN6 transmembrane ER protein)
- GLB1 (galactosidase beta 1)
- GM2A (ganglioside GM2 activator)
- HEXA (hexosaminidase subunit alpha)
- HEXB (hexosaminidase subunit beta)
- NEU1 (neuraminidase 1)
- NEU2 (neuraminidase 2)
- NEU3 (neuraminidase 3)
- NEU4 (neuraminidase 4)
- PSAP (prosaposin)
- ST3GAL1 (ST3 beta-galactoside alpha-2,3-sialyltransferase 1)
- ST3GAL2 (ST3 beta-galactoside alpha-2,3-sialyltransferase 2)
- ST3GAL3 (ST3 beta-galactoside alpha-2,3-sialyltransferase 3)
- ST3GAL5 (ST3 beta-galactoside alpha-2,3-sialyltransferase 5)
- ST6GALNAC3 (ST6 N-acetylgalactosaminide alpha-2,6-sialyltransferase 3)
- ST6GALNAC4 (ST6 N-acetylgalactosaminide alpha-2,6-sialyltransferase 4)
- ST6GALNAC5 (ST6 N-acetylgalactosaminide alpha-2,6-sialyltransferase 5)
- ST6GALNAC6 (ST6 N-acetylgalactosaminide alpha-2,6-sialyltransferase 6)
- ST8SIA2 (ST8 alpha-N-acetyl-neuraminide alpha-2,8-sialyltransferase 2)
- ST8SIA3 (ST8 alpha-N-acetyl-neuraminide alpha-2,8-sialyltransferase 3)
- ST8SIA4 (ST8 alpha-N-acetyl-neuraminide alpha-2,8-sialyltransferase 4)
- ST8SIA6 (ST8 alpha-N-acetyl-neuraminide alpha-2,8-sialyltransferase 6)
